LINC02552
Homo sapiens, Enrichr library lncHUB lncRNA Co-Expression

Set type: genes whose expression correlates most with the named gene across public RNA-seq samples
Resource: https://amp.pharm.mssm.edu/lnchub/

Genes (100):
STX7, C8orf48, ZC3H13, FMN1, ITIH6, TRIB2, CNIH3, PCDH7, NSG1, SH3TC2, PKNOX2, ST3GAL6, MYO5A, HMCN1, SERPINE2, MCOLN3, SGCD, SLC24A5, LONRF1, FCRLA, TRIM51, CRB1, MIA-RAB4B, SDCBP, PRAME,
ANKS1A, DNAI3, BTN2A2, CCDC50, LRRTM4, STK10, SPRY4, STK32A, TMEM229B, RHOJ, BBS5, LOXL4, ALX1, XYLT1, RNF157, F2R, MIA, TBC1D7, ZNF106, MAGEC2, PAX3, ASB9, ETV5, S100B, SDC3,
AEBP1, DISC1, GNG7, P2RX7, MDGA2, CDH19, CYTH3, MOK, IGSF11, MAGEC1, UBL3, NRG3, SOX10, RLBP1, AKAP6, BFSP1, MYEF2, PHLPP1, EFCAB9, TYR, LRPAP1, B3GALT1, CHL1, RNF175, PTPRJ,
EDNRB, SNCA, FOXD3, CORO2B, PIP4P2, EYA1, SCFD2, PYROXD2, CDK5R1, MYO10, KAT2B, CHCHD6, SHC4, GNG2, EXTL1, SLC6A15, ANXA5, NELL1, SOX5, FARP2, CHST11, SPRY2, SLC35B4, MITF, AP1S2
